Disease: childhood-onset dystonia with optic atrophy and basal ganglia abnormalities
Species: Danio rerio
Database: Alliance of Genome Resources disease annotations
Description: A dystonia that is characterized by characterized by onset of involuntary movements in the first decade of life and that has material basis in homozygous or compound heterozygous mutation in the MECR gene on chromosome 1p35. Optic atrophy develops around the same time or slightly later.
Identifier: DOID:0081419
Synonyms: DYSTONIA 29, CHILDHOOD-ONSET; DYT29; DYTOABG; MECR-related neurologic disorder; MEPAN syndrome; mitochondrial enoyl CoA reductase protein-associated neurodegeneration
Parent terms: is a autosomal recessive disease; is a dystonia; is a optic atrophy; is a basal ganglia disease
Evidence codes: IEA electronic annotation

Associated genes (1):
- mecr (mitochondrial trans-2-enoyl-CoA reductase): implicated via orthology, IEA based on MECR (Hsa), Mecr (Dme)
